nuclear type mitochondrial complex I deficiency 21
Xenopus tropicalis, Alliance of Genome Resources disease annotations

A nuclear type mitochondrial complex I deficiency that has material basis in homozygous or compound heterozygous mutation in the NUBPL gene on chromosome 14q12.

Identifier: DOID:0112088
Synonyms: MC1DN21; NUBPL-RELATED CONDITION
Parent terms: is a autosomal recessive disease; is a nuclear type mitochondrial complex I deficiency
Evidence codes: IEA electronic annotation

Associated genes (1):
- nubpl (nucleotide binding protein-like): implicated via orthology, IEA based on NUBPL (Hsa)
